Organism: Homo sapiens
Source: ChEA3 tissue library, colon
Content: genes co-expressed with the factor in samples of this tissue

Co-expressed genes (300):
PIK3R5, CCR7, CD48, RASSF5, IKZF1, MOB3A, DOCK2, UCP2, PARVG, MYO1G, P2RY8, LY86, RIN3, ARHGDIB, LCP1, PLCB2, AKNA, WAS, VAV1, ARHGAP30, SASH3, HCLS1, ITGAL, GPR132, FCMR,
ITGB7, IL10RA, PPM1M, KCNAB2, MRTFA, PTPRC, THEMIS2, CX3CR1, FAM78A, LILRA1, RGS19, SEMA4D, DEF6, CBFA2T3, LAT2, CD6, FMNL1, GPSM3, LAPTM5, GPR171, IL2RB, CD37, CD72, HLA-DOB, CD53,
INPP5D, CD300LB, CFP, LCK, ADCY7, CORO1A, PRKCB, TRBC2, ARHGAP25, CD300A, RNF166, MAP4K1, LSP1, PTPN6, FGD2, EVI2B, TBC1D10C, ARHGAP45, IPCEF1, SUSD3, ARRB2, TRAF3IP3, JAML, FYB1, PSTPIP1,
GAB3, CERKL, ARHGEF6, RASAL3, DOK2, GNGT2, APBB1IP, RASGRP2, SIPA1, TRBC1, FGR, PIK3CD, DENND4B, SNX20, ARHGAP9, TCF7, BIN2, BTK, EVI2A, TRBV7-9, BTLA, ACAP1, NCKAP1L, WIPF1, CDC42SE1,
GZMM, ARHGEF1, DOCK8, EVL, IRF5, C11orf21, ARHGAP4, CD4, RAC2, FGD3, STK10, SEPTIN1, ITGAX, TMC8, CD244, AGAP2, JAK3, LTB, TRAC, LAT, CD40LG, DAPP1, IL16, CYTH4, LIMD2,
TNFRSF1B, ITGB2, PILRA, S1PR4, ADAM8, FCRL6, S1PR5, P2RY13, NME8, RHOG, TBX21, HRH2, LCP2, PREX1, CD3D, NLRP1, TSPAN32, TRAT1, NCF1C, CXorf65, TRGC1, PRMT2IP, CARD11, FCHO1, NCF1B,
C10orf105, ADGRG5, SP110, TRBV4-1, CLEC7A, C16orf54, SELPLG, OSCAR, LPXN, ADGRE5, NOD2, RP11-1094M14.8, HCK, TRAV12-1, HVCN1, SLA, VSIR, ARMH1, CD8A, RGS14, PRAM1, STX11, MLC1, TAGAP, EOMES,
COTL1, C19orf84, GATA3, LST1, ANKRD13D, SSH2, CD2, IFI30, TRGC2, ITGAM, MATK, GRAP2, SPI1, TRAV8-4, CLEC2D, SAMHD1, LILRB2, TRAV21, RIPOR2, TRBV6-6, CLEC12A, ADA2, STAT5A, CSK, LRCH4,
CARMIL2, ZAP70, SAP25, TREML2, LRRC25, MYO1F, TESPA1, SIRPB1, PTPRCAP, TLR6, GMFG, HLA-DRB4, TRAV14DV4, GIMAP7, KLRF1, NAPSB, PIP4K2A, DPEP2, IGHD, TRBV21-1, RCSD1, TLR8, LILRB1, CELF2, SEPTIN6,
AGER, ADGRE3, CCND3, FGFBP2, CLEC4A, POU2F2, SIGLEC9, SH2B2, TRAV8-1, RASSF2, SIGLEC14, R3HDM4, CNPY3, SH2D1B, CDH23, RASGRP4, NFAM1, PACS1, CD7, SELL, ADORA2A, TRDC, CD8B, TRAV5, GRK6,
HLA-DOA, NCF2, SEMA4A, CYFIP2, RAB37, NFATC2, CD300C, ALOX5, FUT7, CORO7, CD79B, SLC46A2, LILRB3, FES, CTSW, TRAV12-2, LYN, KLRK1, HLA-DMB, CYBB, ICAM3, PPP1R18, GPR18, TASL, FCER2,
TTC24, TRGV10, IL21R, RGS18, HLA-DMA, GIMAP4, CD33, LILRA2, ST8SIA4, LY9, NRROS, ACRBP, MSL3, PDE7A, SLAMF6, SIGLEC5, CCM2, CD3E, CD1D, MAL, ARL4C, HLA-DPB1, BCL6, PTAFR, CCR5

Transcription factor: RUNX3 (RUNX family transcription factor 3)
